Organism: Drosophila melanogaster
Source: Alliance of Genome Resources disease annotations
Evidence codes: IEA electronic annotation

Associated genes (3):
- lz (lozenge): marker via orthology, IEA based on RUNX1 (Hsa)
- RunxA (Runt related A): marker via orthology, IEA based on RUNX1 (Hsa)
- RunxB (Runt related B): marker via orthology, IEA based on RUNX1 (Hsa)

Disease: colon signet ring adenocarcinoma
Identifier: DOID:3033
Synonyms: colonic signet ring adenocarcinoma
Parent terms: is a colon adenocarcinoma; is a signet ring cell adenocarcinoma
